microRNA set: RAB geranylgeranylation
Species: Homo sapiens
Database: miEAA, miRPathDB Reactome mature

microRNAs (13):
hsa-miR-148a-3p, hsa-miR-152-3p, hsa-miR-181c-3p, hsa-miR-19a-3p, hsa-miR-200b-3p, hsa-miR-451a, hsa-miR-483-3p, hsa-miR-5580-5p, hsa-miR-629-5p, hsa-miR-6730-5p, hsa-miR-6835-5p, hsa-miR-7845-5p, hsa-miR-7976
